Organism: Homo sapiens
Source: DSigDB
Evidence: PubChem bioassay activity

Targets (1):
- TDP1 (tyrosyl-DNA phosphodiesterase 1): Potency 0.0053 uM; Potency 0.0084 uM

Compound: Entecavir
